Gene list: mir7
Organism: Homo sapiens
Source: Harmonizome dataset GeneRIF Biological Term Annotations
Set type: biological term
Association: gene-biological term associations from literature-supported statements describing functions of genes
Measurement: association by literature curation

Genes (33):
AKT1, CCNE1, CGGBP1, COL2A1, CUL5, EGFR, HNF4A, HOXD10, IGF1R, KLF4, LILRB1, MIR128-1, MIR128-2, MIR218-1, MIR221, MIR27A, MIR7-1, MIR7-2, MIR7-3, NFKB1, PAK1, PAX6, PIK3R3, PTEN, PTK2,
RECK, RELA, SLC7A5, SNCA, TET2, TLR9, USP18, XIAP
